Organism: Saccharomyces cerevisiae S288C
Source: Saccharomyces Genome Database phenotype annotations

Genes whose perturbation gives this phenotype (255):
- AIM4: null, systematic mutation set PMID:21179023
- AIR1: null, systematic mutation set PMID:21179023
- ALG6: null, systematic mutation set PMID:21179023
- ALP1: null, systematic mutation set PMID:21179023
- APQ12: null, systematic mutation set PMID:21179023
- ARL3: null, systematic mutation set PMID:21179023
- ARP8: null, systematic mutation set PMID:21179023
- ASM4: null, systematic mutation set PMID:21179023
- AVO2: null, systematic mutation set PMID:21179023
- AZR1 (azole transporter): overexpression, classical genetics PMID:11113970
- BCK2 (Bck2p): null, systematic mutation set PMID:21179023
- BEM1: null, systematic mutation set PMID:21179023
- BEM4: null, systematic mutation set PMID:21179023
- BIM1: null, systematic mutation set PMID:21179023; reduction of function, systematic mutation set PMID:34663920
- BRR1: null, systematic mutation set PMID:21179023
- BUB3: null, systematic mutation set PMID:21179023
- BUD13: null, systematic mutation set PMID:21179023
- BUD21: null, systematic mutation set PMID:21179023
- CAB1: reduction of function, classical genetics, permissive temperature (30°C), growth unaffected when compared to wt which is about 30X more susceptible PMID:31409644
- CCS1: null, systematic mutation set PMID:21179023
- CDC73: null, systematic mutation set PMID:21179023
- CHL1: null, systematic mutation set PMID:21179023
- CHL4: null, systematic mutation set PMID:21179023
- CHO1: reduction of function, systematic mutation set PMID:34663920
- CHS6: null, systematic mutation set PMID:21179023
- CIN1: null, systematic mutation set PMID:21179023
- CKA2: null, systematic mutation set PMID:12702675; null, systematic mutation set PMID:21179023
- CKI1: null, systematic mutation set PMID:21179023
- CLA4: null, systematic mutation set PMID:21179023
- CLB5: null, systematic mutation set PMID:21179023
- COG5: null, systematic mutation set PMID:21179023
- COG8: null, systematic mutation set PMID:21179023
- CRZ1: null, systematic mutation set PMID:21179023
- CSG2: null, systematic mutation set PMID:21179023
- CSM3 (Csm3p): null, systematic mutation set PMID:21179023
- CTF3: null, systematic mutation set PMID:21179023
- CTF4: null, systematic mutation set PMID:21179023
- CTK1: null, systematic mutation set PMID:21179023
- CTK3: null, systematic mutation set PMID:21179023
- DAL81: null, systematic mutation set PMID:21179023
- DBF2: reduction of function, systematic mutation set PMID:34663920
- DBP3: null, systematic mutation set PMID:21179023
- DCC1: null, systematic mutation set PMID:21179023
- DDC1: null, systematic mutation set PMID:21179023
- DEG1: null, systematic mutation set PMID:21179023
- DOA1: null, systematic mutation set PMID:21179023
- DOT6: null, systematic mutation set PMID:21179023
- DPB4: null, systematic mutation set PMID:21179023
- EFT2: reduction of function, systematic mutation set PMID:34663920
- ELF1: null, systematic mutation set PMID:21179023
- ELO2: null, systematic mutation set PMID:21179023
- ELO3: null, systematic mutation set PMID:21179023
- ENT2: null, systematic mutation set PMID:21179023
- ENT5: null, systematic mutation set PMID:21179023
- ENV11 (Env11p): null, systematic mutation set PMID:21179023
- EOS1: null, systematic mutation set PMID:21179023
- ERG11: overexpression, systematic mutation set, abrogates toxicity PMID:27693355
- ERG2: null, systematic mutation set PMID:21179023
- ERG25: repressible, classical genetics PMID:26956608
- ERG28 (Erg28p): null, systematic mutation set PMID:12702675
- ERG3: null, systematic mutation set PMID:12702675; null, classical genetics PMID:18832321; null, systematic mutation set PMID:21179023; 1 more
- ERG6: null, systematic mutation set PMID:12702675; null, systematic mutation set PMID:21179023
- ERV25: null, systematic mutation set PMID:21179023
- ESC2: null, systematic mutation set PMID:21179023
- EST1: null, systematic mutation set PMID:21179023
- FAB1: null, systematic mutation set PMID:21179023
- FAR8: null, systematic mutation set PMID:21179023
- GAG1: null, systematic mutation set PMID:12702675
- GCR2: null, systematic mutation set PMID:21179023
- GDA1 (guanosine diphosphatase): null, systematic mutation set PMID:21179023
- GET1: null, systematic mutation set PMID:21179023
- GIM4: null, systematic mutation set PMID:21179023
- GIS2: null, systematic mutation set PMID:21179023
- GUP1: null, systematic mutation set PMID:21179023
- HAP5: null, systematic mutation set PMID:21179023
- HCM1: null, systematic mutation set PMID:21179023
- HCR1: null, systematic mutation set PMID:21179023
- HHT2: null, systematic mutation set PMID:21179023
- HOC1: null, systematic mutation set PMID:21179023
- HOI1: null, systematic mutation set PMID:21179023
- HOS4: null, systematic mutation set PMID:21179023
- HSM3 (Hsm3p): null, systematic mutation set PMID:21179023
- HSP42: null, systematic mutation set PMID:21179023
- HST4: null, systematic mutation set PMID:21179023
- IES2: null, systematic mutation set PMID:21179023
- IES4: null, systematic mutation set PMID:21179023
- IES5: null, systematic mutation set PMID:21179023
- IML3: null, systematic mutation set PMID:21179023
- INO1: reduction of function, systematic mutation set PMID:34663920
- IRC23: overexpression, classical genetics PMID:34482605
- IRC3: null, systematic mutation set PMID:21179023
- IRE1: null, systematic mutation set PMID:21179023
- ISW2: null, systematic mutation set PMID:21179023
- KAR3: null, systematic mutation set PMID:21179023
- KSP1: null, systematic mutation set PMID:21179023
- LAF1 (Laf1p): null, systematic mutation set PMID:12702675; null, systematic mutation set PMID:21179023
- LCB3: null, systematic mutation set PMID:21179023
- LCL1: null, systematic mutation set PMID:12702675
- LDB18 (Ldb18p): null, systematic mutation set PMID:21179023
- LDO16: null, systematic mutation set PMID:21179023
- LEO1 (Paf1-complex subunit LEO1): null, systematic mutation set PMID:21179023
- LHP1: null, systematic mutation set PMID:21179023
- LHS1: null, systematic mutation set PMID:21179023
- LSM7: null, systematic mutation set PMID:21179023
- MAD3: null, systematic mutation set PMID:21179023
- MAK3: null, systematic mutation set PMID:21179023
- MBP1: null, systematic mutation set PMID:21179023
- MCM21: null, systematic mutation set PMID:21179023
- MCM22 (Mcm22p): null, systematic mutation set PMID:21179023
- MDM35: null, systematic mutation set PMID:21179023
- MFT1: null, systematic mutation set PMID:21179023
- MGE1: overexpression, classical genetics PMID:28720726
- MMR1 (Mmr1p): null, systematic mutation set PMID:21179023
- MMS1: null, systematic mutation set PMID:21179023
- MMS22: null, systematic mutation set PMID:21179023
- MOG1: null, systematic mutation set PMID:21179023
- MRC1: null, systematic mutation set PMID:21179023
- MRT4: null, systematic mutation set PMID:21179023
- MSA2: null, systematic mutation set PMID:21179023
- MSI1: null, systematic mutation set PMID:21179023
- MSN4: reduction of function, systematic mutation set PMID:34663920
- MSS18: null, systematic mutation set PMID:21179023
- MUB1: null, systematic mutation set PMID:21179023
- MUD1: null, systematic mutation set PMID:21179023
- NAM7: null, systematic mutation set PMID:21179023
- NHP6A: null, systematic mutation set PMID:21179023
- NIP100: null, systematic mutation set PMID:21179023
- NMD2: null, systematic mutation set PMID:21179023
- NOP12: null, systematic mutation set PMID:21179023
- NUP170: null, systematic mutation set PMID:21179023
- NUP188: null, systematic mutation set PMID:21179023
- NUP2: null, systematic mutation set PMID:21179023
- OAF1: null, systematic mutation set PMID:21179023
- OPI1: null, systematic mutation set PMID:21179023
- PAC2: null, systematic mutation set PMID:21179023
- PCT1: null, systematic mutation set PMID:21179023
- PDA1: null, systematic mutation set PMID:21179023
- PDR1: reduction of function, classical genetics PMID:39853591
- PEF1: null, systematic mutation set PMID:21179023
- PGS1: null, classical genetics PMID:17702459
- PHO23: null, systematic mutation set PMID:21179023
- PHO80: null, systematic mutation set PMID:21179023
- PHO84: null, systematic mutation set PMID:21179023
- PHO86: null, systematic mutation set PMID:21179023
- PIH1: null, systematic mutation set PMID:21179023
- PMS1: null, systematic mutation set PMID:21179023
- PMT1: null, systematic mutation set PMID:21179023
- POL32: null, systematic mutation set PMID:21179023
- PPZ1: null, systematic mutation set PMID:21179023
- PRE9: null, systematic mutation set PMID:21179023
- PSH1: null, systematic mutation set PMID:21179023
- PSP1: null, systematic mutation set PMID:21179023
- PTP1: null, systematic mutation set PMID:21179023
- PTP3: null, systematic mutation set PMID:21179023
- PUB1: null, systematic mutation set PMID:21179023
- RAD17: null, systematic mutation set PMID:21179023
- RAD24: null, systematic mutation set PMID:21179023
- RAD26: null, systematic mutation set PMID:21179023
- RAD27 (multifunctional nuclease RAD27): null, systematic mutation set PMID:21179023
- RAD5: null, systematic mutation set PMID:21179023
- RAD52: null, systematic mutation set PMID:21179023
- RAD57: null, systematic mutation set PMID:21179023
- RAS2: null, systematic mutation set PMID:21179023
- REV7: null, systematic mutation set PMID:21179023
- RGD1: null, systematic mutation set PMID:21179023
- RGI1: null, classical genetics PMID:20567505
- RIF1: null, systematic mutation set PMID:21179023
- RLF2: null, systematic mutation set PMID:21179023
- RMI1: null, systematic mutation set PMID:21179023
- RPA14: null, systematic mutation set PMID:21179023
- RPA49: reduction of function, systematic mutation set PMID:34663920
- RPB2: reduction of function, systematic mutation set PMID:34663920
- RPN10: null, systematic mutation set PMID:21179023
- RPS4A: null, systematic mutation set PMID:21179023
- RRP6 (exosome nuclease subunit RRP6): null, systematic mutation set PMID:21179023
- RTC2: null, systematic mutation set PMID:12702675
- RTG1: null, systematic mutation set PMID:21179023
- RTG3 (Rtg3p): null, systematic mutation set PMID:21179023
- RTR1: null, systematic mutation set PMID:21179023
- RTT101: null, systematic mutation set PMID:21179023
- RTT106: null, systematic mutation set PMID:21179023
- RTT107: null, systematic mutation set PMID:21179023
- RTT109: null, systematic mutation set PMID:21179023
- SAE2: null, systematic mutation set PMID:21179023
- SAM37: null, systematic mutation set PMID:21179023
- SAP155: null, systematic mutation set PMID:21179023
- SAP185: null, systematic mutation set PMID:21179023
- SAS3: null, systematic mutation set PMID:21179023
- SCD6: null, systematic mutation set PMID:21179023
- SCJ1: null, systematic mutation set PMID:21179023
- SCS2: null, systematic mutation set PMID:12702675; null, systematic mutation set PMID:21179023
- SDC1: null, systematic mutation set PMID:21179023
- SEC22: null, systematic mutation set PMID:21179023
- SEC66: null, systematic mutation set PMID:21179023
- SER2 (phosphoserine phosphatase): null, systematic mutation set PMID:21179023
- SET4: null, classical genetics PMID:29263028
- SGF11: null, systematic mutation set PMID:21179023
- SGF29: null, systematic mutation set PMID:21179023
- SIC1: null, systematic mutation set PMID:21179023
- SIN3: null, systematic mutation set PMID:21179023
- SIR4: null, systematic mutation set PMID:21179023
- SIZ1: null, systematic mutation set PMID:21179023
- SKI2: null, systematic mutation set PMID:21179023
- SKN7: null, systematic mutation set PMID:21179023
- SKS1: overexpression, systematic mutation set, abrogates toxicity PMID:27693355
- SLG1: null, systematic mutation set PMID:21179023
- SLM3: null, systematic mutation set PMID:21179023
- SLY41: null, systematic mutation set PMID:21179023
- SML1: null, systematic mutation set PMID:12702675
- SNF1: null, systematic mutation set PMID:21179023
- SNU66: null, systematic mutation set PMID:21179023
- SPT21: null, systematic mutation set PMID:21179023
- SRO9 (Sro9p): null, systematic mutation set PMID:21179023
- SRP40: null, systematic mutation set PMID:21179023
- SRS2: null, systematic mutation set PMID:21179023
- SSF1: null, systematic mutation set PMID:21179023
- SSH1: null, systematic mutation set PMID:21179023
- SSK1: null, systematic mutation set PMID:21179023
- STE24: null, systematic mutation set PMID:21179023
- STE50: null, systematic mutation set PMID:21179023
- SUR1: null, systematic mutation set PMID:21179023
- SUR2: null, systematic mutation set PMID:21179023
- SWH1: null, systematic mutation set PMID:12702675
- SWI4: null, systematic mutation set PMID:21179023
- TCB3: null, systematic mutation set PMID:21179023
- TCO89 (Tco89p): null, systematic mutation set PMID:21179023
- TEL1: null, systematic mutation set PMID:21179023
- TGL1: null, systematic mutation set PMID:21179023
- TGS1: null, systematic mutation set PMID:21179023
- THR1: null, systematic mutation set PMID:21179023
- TIF4632: null, systematic mutation set PMID:21179023
- TLD1: overexpression, classical genetics PMID:34482605
- TPM1: null, systematic mutation set PMID:21179023
- TPM2 (tropomyosin TPM2): null, systematic mutation set PMID:21179023
- TRM7: null, systematic mutation set PMID:21179023
- UBC8 (E2 ubiquitin-conjugating protein UBC8): null, systematic mutation set PMID:21179023
- UBP8: null, systematic mutation set PMID:21179023
- UBR1: null, systematic mutation set PMID:21179023
- UBR2 (putative ubiquitin-protein ligase UBR2): null, systematic mutation set PMID:21179023
- UBX7 (Ubx7p): null, systematic mutation set PMID:21179023
- UPA1: null, systematic mutation set PMID:12702675
- VAC8: null, systematic mutation set PMID:21179023
- VID22: null, systematic mutation set PMID:21179023
- VIP1: null, systematic mutation set PMID:21179023
- VPS21: null, systematic mutation set PMID:21179023
- VPS53: null, systematic mutation set PMID:21179023
- VPS74: reduction of function, systematic mutation set PMID:34663920
- XRN1: null, systematic mutation set PMID:21179023
- YAP1: overexpression, classical genetics PMID:9235926
- YDR249C: overexpression, systematic mutation set, abrogates toxicity PMID:27693355
- YGR016C-A: null, classical genetics PMID:37164009
- YJL132W: null, classical genetics PMID:10341423
- YML018C: overexpression, systematic mutation set, abrogates toxicity PMID:27693355
- YMR099C (glucose-6-phosphate 1-epimerase): null, systematic mutation set PMID:12702675
- YNL040C-A (uncharacterized protein): null, classical genetics PMID:37164009

Phenotype: resistance to chemicals: increased (fluconazole)
Parent terms: is a resistance to chemicals: increased
